Smc5-Smc6 complex
Rattus norvegicus, Gene Ontology annotations

A conserved complex that contains a heterodimer of SMC proteins (Smc5p and Smc6p, or homologs thereof) and several other proteins, and is involved in DNA repair and maintaining cell cycle arrest following DNA damage. In S. cerevisiae, this is an octameric complex called Mms21-Smc5-Smc6 complex, with at least five of its subunits conserved in fission yeast and humans.

Identifier: GO:0030915
Parent terms: is a SUMO ligase complex; part of condensed chromosome
Aspect: cellular component
Evidence codes: IBA biological aspect of ancestor; IEA electronic annotation; ISO sequence orthology; ISS sequence or structural similarity

Genes annotated directly (7):
- Nsmce1 (NSE1 component of SMC5/6 complex): part of, IEA; ISS; IBA; ISO
- Smc6 (structural maintenance of chromosomes 6): part of, IBA; IEA; ISO
- Smc5 (structural maintenance of chromosomes 5): part of, IEA; ISO
- Eid3 (EP300 interacting inhibitor of differentiation 3): part of, IEA; ISS; IBA; ISO
- Nsmce3 (NSE3 component of SMC5/6 complex): part of, ISO
- Nsmce4a (NSE4A component of SMC5/6 complex): part of, IEA; IBA; ISO
- Nsmce2 (NSE2 SUMO ligase component of SMC5/6 complex): part of, IEA; ISS; IBA; ISO
